Organism: Homo sapiens
Source: GenCC gene-disease validity submissions

Genes (1):
- CAD (carbamoyl-phosphate synthetase 2, aspartate transcarbamylase, and dihydroorotase): definitive (autosomal recessive, ClinGen) PMID:5004701 PMID:15937129; moderate (autosomal recessive, Illumina) PMID:25678555 PMID:28007989; strong (autosomal recessive, Labcorp Genetics (formerly Invitae)) PMID:25678555 PMID:28007989; supportive (autosomal recessive, Orphanet) PMID:25678555; 1 more

Disease: developmental and epileptic encephalopathy, 50
Identifier: MONDO:0014647
